# PMC7571286-tvst-9-11-16 s004.xlsx-MaxQuant - SRF-Unnamed 209 SRF

Organism: Homo sapiens
Source: Enrichr library Rummagene transcription factors
Set type: gene sets mined from supplementary tables of open-access papers
Resource: https://rummagene.com/

Genes (204):
A1BG A2M AFM AGT AHNAK AHSG ALB ALDOC AMBP ANKRD2 APLP1 APLP2 APOA1 APOA2 APOA4 APOC1 APOC3 APOD APOE APOH APP ASAH1 ATP6AP1 AZGP1 B2M
B4GAT1 BASP1 BTD C1QC C1S C2 C3 C4A C4B C4B_2 C7 C8A C8G C9 CA2 CADM1 CD14 CD44 CDHR1 CFB CFH CFHR1 CFHR2 CFI CHI3L1
CHL1 CKB CLEC3B CLIC6 CLSTN1 CLU CNDP1 CNTN1 COL18A1 COL6A1 COL9A3 CP CPE CPNE9 CPQ CRTAC1 CRYAA CRYAB CRYBB2 CRYGS CST3 CTSD DKK3 DSC1 DSP
ECM1 EFEMP1 ENO1 ENO2 ENPP2 F12 F2 FAHD1 FAM3C FBLN1 FCGBP FGA FGB FGG FN1 FSTL1 FSTL5 GAPDH GC GNAT1 GNGT1 GNS GPX3 GSN HBA1
HBA2 HBB HBD HEATR3 HPX HRG IGFBP6 IGFBP7 IMPG1 IMPG2 IRF7 ITIH1 ITIH2 ITIH4 JCHAIN KNG1 KRT1 KRT10 KRT14 KRT16 KRT2 KRT5 KRT6A KRT6B KRT6C
KRT9 LDHA LGALS3BP LRG1 LRP2 LTBP2 LUM LYZ MYOC NCAM1 NPC2 NUCB1 OAF OPTC ORM1 ORM2 PCSK1N PDE6A PDE6B PGK1 PGLYRP2 PHOX2B PIP PKM PLG
PLTP PRDX1 PRDX2 PROS1 PRPH2 PSAP PTGDS PTMS RBP3 RBP4 RCVRN RHO RLBP1 ROM1 RTBDN S100A9 SAA4 SAG SBSN SCG3 SDCBP SEMA7A SERPINA1 SERPINA3 SERPINA5
SERPINA6 SERPINA7 SERPINC1 SERPIND1 SERPINF1 SERPINF2 SERPING1 SERPINI1 SOD3 SPARCL1 SPICE1 SPOCK1 SPON1 SPP1 TF TGFBI TIMP1 TMEM198 TMSB4X TPI1 TPP1 TTR VASN VIM VTN
WHAMM WIF1 YIPF3 YWHAZ

Study: PMC7571286
